Organism: Mus musculus
Source: DIANA-TarBase v9

Targets supported by HITS-CLIP (1):
Map3k14

microRNA: mmu-miR-12203-3p
